Zfp943 (zinc finger prtoein 943)
Mus musculus, DoRothEA, low-confidence levels D and E

Confidence scale: A (highest, curated) to E (lowest, predicted from motifs or co-expression)

Confidence E, positive mode of regulation (220):
Tsc22d1, Dnajc18, Kat8, Scamp2, Prkra, Tubg2, Czib, Ing1, Tmod2, Iscu, Emd, Rpl22, Dph7, Thap7, Brd3os, Ssbp2, Parp6, Fcgr2b, Zfp2, Sarnp, Anks3, Aamdc, Pcnp, Zfp438, Alkbh1,
Snrpn, Inpp5a, Zfp358, Gprasp1, Efemp2, Vps72, Ctsf, Eif3h, Arhgef25, Zfp28, Tulp3, Acbd4, Fcgr3, Evc2, Rab11fip3, Tceal1, Ccnb1ip1, Cln5, Lamb2, Rnf5, Ppif, Sorbs3, Cryzl1, Arl3, Caml,
Fkbp8, Hand2, Prrt1, Piwil4, Stmn4, Kank2, H2aj, Zfp251, Mob2, Scmh1, Eif3f, Cdkn1b, Tcea2, Pou6f1, Map7d3, Npr2, Rnf180, Prpf3, Wnt6, Nt5c3b, Parl, Add1, Nenf, Il11ra2, Pde1a,
Csnk1e, Zfp7, Fbxo31, Rras, Amz2, Grik5, Phf2, Helq, Nr2f2, Plcg1, H2az2, Tnfsf12, Nek9, Zscan21, Maml1, Tmem50b, Sobp, Dtx3, Copg1, Rpl19, Ampd3, Usp13, Ercc5, Enkd1, Zbtb4,
Fmc1, Klhdc1, Taf3, Sgf29, Rragb, Ttf1, Cfap36, Trpc1, Numbl, Crtap, Zfp637, Arhgef17, Akt3, Spata6, Dipk1b, Zkscan14, Eif3g, Trpv4, Ctsb, Lgi4, Eno2, Terf2ip, Tars3, Ngdn, Gtf2ird2,
Zfp763, Rps25, Hrc, Zfp9, Cdk9, Slc25a38, Zfp647, Habp4, Zkscan17, Hid1, Lrch1, Spry2, Eif3l, Uimc1, Ppp1r3f, Cdadc1, Lama5, Bivm, Nfatc4, Ilkap, Vdac1, Lrch2, Il11ra1, Mill1, Clpb,
Magi2, Cry2, Aip, Mecp2, Cacnb1, Mrps21, Mast2, Anapc16, Cdipt, Rbm47, Fxyd1, 4933405L10Rik, Mill2, Arhgap10, Phf1, 4933427D14Rik, Timm9, Tmem8b, Commd6, Pcbp4, Cers5, Zc3h10, Epc1, P4hb, Zcwpw1,
Eid2b, Cbx7, Tns2, Rpl4, Ezh1, Uvrag, Nacad, Gon4l, Mutyh, Tmem240, Dhcr7, Flt3l, Rpl37, Eif4enif1, Apbb1, Tspyl2, Vamp2, Zscan18, Dcp1b, Pfdn5, Rpl14, Crtc3, 2510002D24Rik, Cramp1, Lims2,
Zfand1, Naca, Cep68, Map3k3, Radil, Xpa, Fbxw4, St6galnac6, Pkd2, Efhd1, Negr1, Thyn1, Rpl29, Thoc1, Tomm7, Rps27rt, Maf1, Arl6ip4, Zrsr2-ps1, Rgs11
